Gene set: GOBP_REGULATION_OF_CELL_GROWTH_INVOLVED_IN_CARDIAC_MUSCLE_CELL_DEVELOPMENT
Species: Homo sapiens
Database: MSigDB 2026.2.Hs, GO biological process
Description: regulation of cell growth involved in cardiac muscle cell development
Exact source: GO:0061050

Members (19):
AKAP6 CAV3 CTDP1 EDN1 FOXP1 G6PD GSK3A IGF1 MIR199A1 MIR199B MIR19A MIR19B1 MIR208A PAK1 PPARA RGS2 RGS4 TOMM70 YY1
